Set: DNA replication, Okazaki fragment processing (GO:0033567)
Species: Caenorhabditis elegans
Database: WormEnrichr library GO Biological Process 2018
Set type: genes annotated to a Gene Ontology biological process

Genes (9):
- rnh-1.1 (ribonuclease H)
- crn-1 (Flap endonuclease 1)
- rnh-1.0 (Ribonuclease H1;ribonuclease H)
- T09F3.5 (RNase H type-1 domain-containing protein)
- rnh-2 (Ribonuclease H2 subunit A)
- rnh-1.3 (RNase H type-1 domain-containing protein)
- lig-1 (DNA ligase 1)
- K12D12.5 (RNase H domain-containing protein)
- K07C5.3 (PARP-type domain-containing protein)
